impaired vibratory sensation
Homo sapiens, Harmonizome dataset HPO Gene-Disease Associations

A decrease in the ability to perceive vibration. Clinically, this is usually tested with a tuning fork which vibrates at 128 Hz and is applied to bony prominences such as the malleoli at the ankles or the metacarpal-phalangeal joints. There is a slow decay of vibration from the tuning fork. The degree of vibratory sense loss can be crudely estimated by counting the number of seconds that the examiner can perceive the vibration longer than the patient. (Human Phenotype Ontology, HP_0002495)

Link: http://compbio.charite.de/hpoweb/showterm?id=HP:0002495
Set type: phenotype
Association: gene-phenotype associations by mapping disease genes to disease phenotypes
Measurement: association by data aggregation

Genes (30):
ATL1, ATXN1, ATXN2, ATXN3, BSCL2, CYP7B1, DCAF8, FGF14, FLVCR1, FMR1, FXN, GBA2, HSPD1, KIF5A, LRSAM1, NIPA1, PDYN, POLG, PRKCG, RTN2, SACS, SAR1B, SETX, SLC25A15, SPAST,
SPG11, SPG7, SPTBN2, TPP1, WASHC5
